Organism: Homo sapiens
Source: Enrichr library Rummagene signatures
Set type: gene sets mined from supplementary tables of open-access papers
Resource: https://rummagene.com/

Labelled down (64):
- DYNLL2 (dynein light chain LC8-type 2)
- PRKCB (protein kinase C beta)
- PAIP1 (poly(A) binding protein interacting protein 1)
- YWHAB (tyrosine 3-monooxygenase/tryptophan 5-monooxygenase activation protein beta)
- NDUFB2 (NADH:ubiquinone oxidoreductase subunit B2)
- DLD (dihydrolipoamide dehydrogenase)
- PPP3CB (protein phosphatase 3 catalytic subunit beta)
- PFKM (phosphofructokinase, muscle)
- DNM3 (dynamin 3)
- GNB1 (G protein subunit beta 1)
- PIK3R3 (phosphoinositide-3-kinase regulatory subunit 3)
- GRIA3 (glutamate ionotropic receptor AMPA type subunit 3)
- KRAS (KRas proto-oncogene, GTPase)
- GLS (glutaminase)
- YWHAH (tyrosine 3-monooxygenase/tryptophan 5-monooxygenase activation protein eta)
- ARPC5L (actin related protein 2/3 complex subunit 5 like)
- YWHAZ (tyrosine 3-monooxygenase/tryptophan 5-monooxygenase activation protein zeta)
- PRKAR1A (protein kinase cAMP-dependent type I regulatory subunit alpha)
- DCTN3 (dynactin subunit 3)
- PPP2R5E (protein phosphatase 2 regulatory subunit B'epsilon)
- GNB5 (G protein subunit beta 5)
- RAB11A (RAB11A, member RAS oncogene family)
- DNM1L (dynamin 1L)
- OSBP (oxysterol binding protein)
- ACVR1B (activin A receptor type 1B)
- MAPK10 (mitogen-activated protein kinase 10)
- IMPA1 (inositol monophosphatase 1)
- ATP6V1E1 (ATPase H+ transporting V1 subunit E1)
- ADH5 (alcohol dehydrogenase 5 (class III), chi polypeptide)
- TUBA4A (tubulin alpha 4a)
- ATP6V0D1 (ATPase H+ transporting V0 subunit d1)
- ATP2B2 (ATPase plasma membrane Ca2+ transporting 2)
- CDC42 (cell division cycle 42)
- PIP5K1B (phosphatidylinositol-4-phosphate 5-kinase type 1 beta)
- CLTC (clathrin heavy chain)
- OCRL (OCRL inositol polyphosphate-5-phosphatase)
- PSMB4 (proteasome 20S subunit beta 4)
- HMGCR (3-hydroxy-3-methylglutaryl-CoA reductase)
- NDUFA5 (NADH:ubiquinone oxidoreductase subunit A5)
- ITPR1 (inositol 1,4,5-trisphosphate receptor type 1)
- ATP1A1 (ATPase Na+/K+ transporting subunit alpha 1)
- PLCH1 (phospholipase C eta 1)
- TOMM22 (translocase of outer mitochondrial membrane 22)
- KIFAP3 (kinesin associated protein 3)
- THY1 (Thy-1 cell surface antigen)
- ENO2 (enolase 2)
- MAPK1 (mitogen-activated protein kinase 1)
- ATP6V1H (ATPase H+ transporting V1 subunit H)
- PSMB7 (proteasome 20S subunit beta 7)
- PLCB1 (phospholipase C beta 1)
- AP2A2 (adaptor related protein complex 2 subunit alpha 2)
- PPP2R5C (protein phosphatase 2 regulatory subunit B'gamma)
- PRKACB (protein kinase cAMP-activated catalytic subunit beta)
- PFDN4 (prefoldin subunit 4)
- TUBB4B (tubulin beta 4B class IVb)
- PSMD4 (proteasome 26S subunit ubiquitin receptor, non-ATPase 4)
- PSMC1 (proteasome 26S subunit, ATPase 1)
- DNM1 (dynamin 1)
- ATP2A2 (ATPase sarcoplasmic/endoplasmic reticulum Ca2+ transporting 2)
- SLC1A2 (solute carrier family 1 member 2)
- ATP6V1B2 (ATPase H+ transporting V1 subunit B2)
- PSMD2 (proteasome 26S subunit ubiquitin receptor, non-ATPase 2)
- HK1 (hexokinase 1)
- CERT1 (ceramide transporter 1)

Set: PMC7674452-41598 2020 76891 MOESM1 ESM.xlsx-Enrichment Down-Reg genes-Unnamed 8
Study: PMC7674452
